Ilheus virus: curated Gene Ontology annotations
Source: UniProt-GOA
Evidence codes: ISS sequence or structural similarity

extracellular region (cellular component, GO:0005576)
- Q32ZD7 (Genome polyprotein): located in, ISS

host cell cytoplasm (cellular component, GO:0030430)
- Q32ZD7: located in, ISS

host cell endoplasmic reticulum membrane (cellular component, GO:0044167)
- Q32ZD7: located in, ISS

host cell nucleus (cellular component, GO:0042025)
- Q32ZD7: located in, ISS

virion membrane (cellular component, GO:0055036)
- Q32ZD7: located in, ISS

ATP hydrolysis activity (molecular function, GO:0016887)
- Q32ZD7: enables, ISS
